# CEP295

Organism: Homo sapiens
Source: miEAA, miRTarBase mature

microRNAs (2):
- hsa-miR-192-5p
- hsa-miR-1-3p
